MITF (melanocyte inducing transcription factor)
Homo sapiens, TransmiR v3, ChIP-seq

Level 1: binding at a predicted promoter (569):
hsa-let-7a-2, hsa-let-7a-3, hsa-let-7b, hsa-let-7c, hsa-let-7e, hsa-let-7g, hsa-mir-100, hsa-mir-10392, hsa-mir-10393, hsa-mir-10394, hsa-mir-10395, hsa-mir-10396a, hsa-mir-10396b, hsa-mir-10397, hsa-mir-10399, hsa-mir-103b-2, hsa-mir-10400, hsa-mir-10401, hsa-mir-10523, hsa-mir-10525, hsa-mir-10526, hsa-mir-107, hsa-mir-10a, hsa-mir-11399, hsa-mir-11401,
hsa-mir-1179, hsa-mir-1184-1, hsa-mir-1184-2, hsa-mir-1184-3, hsa-mir-1199, hsa-mir-1203, hsa-mir-1205, hsa-mir-1206, hsa-mir-1207, hsa-mir-1208, hsa-mir-12113, hsa-mir-12114, hsa-mir-12115, hsa-mir-12116, hsa-mir-12118, hsa-mir-12119, hsa-mir-12120, hsa-mir-12122, hsa-mir-12126, hsa-mir-12127, hsa-mir-12128, hsa-mir-12130, hsa-mir-12131, hsa-mir-12135, hsa-mir-12136,
hsa-mir-1225, hsa-mir-1228, hsa-mir-1231, hsa-mir-1233-1, hsa-mir-1233-2, hsa-mir-1234, hsa-mir-124-3, hsa-mir-1244-3, hsa-mir-1249, hsa-mir-1255b-1, hsa-mir-1256, hsa-mir-1257, hsa-mir-1258, hsa-mir-125a, hsa-mir-125b-1, hsa-mir-125b-2, hsa-mir-126, hsa-mir-1260b, hsa-mir-1265, hsa-mir-1268a, hsa-mir-1271, hsa-mir-1273h, hsa-mir-128-1, hsa-mir-128-2, hsa-mir-1282,
hsa-mir-1286, hsa-mir-1289-2, hsa-mir-1293, hsa-mir-1297, hsa-mir-1301, hsa-mir-1302-10, hsa-mir-1302-3, hsa-mir-1302-6, hsa-mir-1302-8, hsa-mir-1304, hsa-mir-139, hsa-mir-143, hsa-mir-145, hsa-mir-1469, hsa-mir-146b, hsa-mir-149, hsa-mir-153-1, hsa-mir-153-2, hsa-mir-1537, hsa-mir-1587, hsa-mir-1827, hsa-mir-184, hsa-mir-1843, hsa-mir-185, hsa-mir-186,
hsa-mir-190a, hsa-mir-1910, hsa-mir-1913, hsa-mir-193a, hsa-mir-193b, hsa-mir-196a-1, hsa-mir-196b, hsa-mir-197, hsa-mir-1972-1, hsa-mir-1972-2, hsa-mir-199a-1, hsa-mir-199b, hsa-mir-200a, hsa-mir-200b, hsa-mir-204, hsa-mir-2115, hsa-mir-216a, hsa-mir-216b, hsa-mir-217, hsa-mir-218-2, hsa-mir-219a-2, hsa-mir-2276, hsa-mir-2392, hsa-mir-23a, hsa-mir-23b,
hsa-mir-24-1, hsa-mir-24-2, hsa-mir-2681, hsa-mir-2682, hsa-mir-26a-1, hsa-mir-26a-2, hsa-mir-26b, hsa-mir-27a, hsa-mir-27b, hsa-mir-2861, hsa-mir-296, hsa-mir-298, hsa-mir-29b-2, hsa-mir-29c, hsa-mir-3065, hsa-mir-3074, hsa-mir-30a, hsa-mir-30c-2, hsa-mir-3116-2, hsa-mir-3122, hsa-mir-3123, hsa-mir-3124, hsa-mir-3128, hsa-mir-3143, hsa-mir-3148,
hsa-mir-3150b, hsa-mir-3154, hsa-mir-3156-3, hsa-mir-3157, hsa-mir-3159, hsa-mir-3162, hsa-mir-3164, hsa-mir-3166, hsa-mir-3173, hsa-mir-3176, hsa-mir-3177, hsa-mir-3178, hsa-mir-3180-1, hsa-mir-3180-2, hsa-mir-3180-3, hsa-mir-3180-4, hsa-mir-3180-5, hsa-mir-3183, hsa-mir-3187, hsa-mir-3188, hsa-mir-3189, hsa-mir-3190, hsa-mir-3193, hsa-mir-3194, hsa-mir-3197,
hsa-mir-3198-1, hsa-mir-3199-1, hsa-mir-3200, hsa-mir-3202-1, hsa-mir-3202-2, hsa-mir-320b-1, hsa-mir-320c-1, hsa-mir-326, hsa-mir-330, hsa-mir-335, hsa-mir-337, hsa-mir-339, hsa-mir-33b, hsa-mir-342, hsa-mir-3615, hsa-mir-3622a, hsa-mir-3622b, hsa-mir-3646, hsa-mir-3648-1, hsa-mir-3648-2, hsa-mir-3649, hsa-mir-3650, hsa-mir-3652, hsa-mir-365a, hsa-mir-3660,
hsa-mir-3663, hsa-mir-3664, hsa-mir-3665, hsa-mir-3667, hsa-mir-3670-1, hsa-mir-3670-2, hsa-mir-3670-3, hsa-mir-3670-4, hsa-mir-3675, hsa-mir-3678, hsa-mir-3688-2, hsa-mir-3690-1, hsa-mir-378f, hsa-mir-3907, hsa-mir-3908, hsa-mir-3913-1, hsa-mir-3913-2, hsa-mir-3915, hsa-mir-3919, hsa-mir-3921, hsa-mir-3922, hsa-mir-3927, hsa-mir-3928, hsa-mir-3929, hsa-mir-3934,
hsa-mir-3960, hsa-mir-3973, hsa-mir-3975, hsa-mir-3976, hsa-mir-3977, hsa-mir-423, hsa-mir-4253, hsa-mir-4255, hsa-mir-4256, hsa-mir-4259, hsa-mir-4260, hsa-mir-4261, hsa-mir-4265, hsa-mir-4266, hsa-mir-4267, hsa-mir-4276, hsa-mir-4277, hsa-mir-4278, hsa-mir-4280, hsa-mir-4282, hsa-mir-4283-2, hsa-mir-4286, hsa-mir-4289, hsa-mir-429, hsa-mir-4294,
hsa-mir-4295, hsa-mir-4299, hsa-mir-4300, hsa-mir-4303, hsa-mir-4304, hsa-mir-4315-1, hsa-mir-4316, hsa-mir-4317, hsa-mir-4322, hsa-mir-4323, hsa-mir-4325, hsa-mir-4326, hsa-mir-4327, hsa-mir-4420, hsa-mir-4423, hsa-mir-4425, hsa-mir-4426, hsa-mir-4432, hsa-mir-4435-1, hsa-mir-4435-2, hsa-mir-4437, hsa-mir-4439, hsa-mir-4442, hsa-mir-4444-2, hsa-mir-4446,
hsa-mir-4455, hsa-mir-4457, hsa-mir-4463, hsa-mir-4464, hsa-mir-4465, hsa-mir-4468, hsa-mir-4469, hsa-mir-4476, hsa-mir-4477a, hsa-mir-4479, hsa-mir-4486, hsa-mir-4488, hsa-mir-4489, hsa-mir-4492, hsa-mir-4495, hsa-mir-4496, hsa-mir-4497, hsa-mir-4505, hsa-mir-4509-3, hsa-mir-4513, hsa-mir-4514, hsa-mir-4516, hsa-mir-451b, hsa-mir-4520-2, hsa-mir-4522,
hsa-mir-4526, hsa-mir-4530, hsa-mir-4531, hsa-mir-4536-1, hsa-mir-4536-2, hsa-mir-4540, hsa-mir-4632, hsa-mir-4638, hsa-mir-4639, hsa-mir-4640, hsa-mir-4643, hsa-mir-4645, hsa-mir-4649, hsa-mir-4653, hsa-mir-4655, hsa-mir-4656, hsa-mir-466, hsa-mir-4660, hsa-mir-4664, hsa-mir-4665, hsa-mir-4666a, hsa-mir-4667, hsa-mir-4669, hsa-mir-4672, hsa-mir-4673,
hsa-mir-4674, hsa-mir-4676, hsa-mir-4678, hsa-mir-4681, hsa-mir-4683, hsa-mir-4688, hsa-mir-4690, hsa-mir-4691, hsa-mir-4697, hsa-mir-4700, hsa-mir-4705, hsa-mir-4706, hsa-mir-4710, hsa-mir-4712, hsa-mir-4716, hsa-mir-4726, hsa-mir-4728, hsa-mir-4729, hsa-mir-4731, hsa-mir-4734, hsa-mir-4736, hsa-mir-4737, hsa-mir-4739, hsa-mir-4740, hsa-mir-4746,
hsa-mir-4747, hsa-mir-4754, hsa-mir-4756, hsa-mir-4757, hsa-mir-4758, hsa-mir-4759, hsa-mir-4760, hsa-mir-4761, hsa-mir-4762, hsa-mir-4763, hsa-mir-4766, hsa-mir-4767, hsa-mir-4769, hsa-mir-4772, hsa-mir-4773-2, hsa-mir-4780, hsa-mir-4784, hsa-mir-4785, hsa-mir-4787, hsa-mir-4789, hsa-mir-4790, hsa-mir-4793, hsa-mir-4794, hsa-mir-4796, hsa-mir-483,
hsa-mir-486-1, hsa-mir-486-2, hsa-mir-489, hsa-mir-4999, hsa-mir-5002, hsa-mir-5004, hsa-mir-5087, hsa-mir-5088, hsa-mir-5092, hsa-mir-5093, hsa-mir-5186, hsa-mir-5188, hsa-mir-5189, hsa-mir-5190, hsa-mir-5191, hsa-mir-5192, hsa-mir-5194, hsa-mir-548a-2, hsa-mir-548aa-2, hsa-mir-548ag-1, hsa-mir-548aj-1, hsa-mir-548ak, hsa-mir-548e, hsa-mir-548f-5, hsa-mir-548g,
hsa-mir-548h-2, hsa-mir-548h-5, hsa-mir-548k, hsa-mir-548l, hsa-mir-548q, hsa-mir-548t, hsa-mir-548u, hsa-mir-548v, hsa-mir-548z, hsa-mir-550b-1, hsa-mir-550b-2, hsa-mir-551a, hsa-mir-5572, hsa-mir-5580, hsa-mir-5587, hsa-mir-5589, hsa-mir-563, hsa-mir-564, hsa-mir-568, hsa-mir-5682, hsa-mir-5684, hsa-mir-5689, hsa-mir-5690, hsa-mir-5692c-1, hsa-mir-5692c-2,
hsa-mir-5693, hsa-mir-5694, hsa-mir-5696, hsa-mir-5698, hsa-mir-5699, hsa-mir-570, hsa-mir-5700, hsa-mir-5703, hsa-mir-572, hsa-mir-581, hsa-mir-585, hsa-mir-592, hsa-mir-595, hsa-mir-596, hsa-mir-603, hsa-mir-605, hsa-mir-606, hsa-mir-6068, hsa-mir-6076, hsa-mir-6078, hsa-mir-6081, hsa-mir-6082, hsa-mir-6083, hsa-mir-6089-1, hsa-mir-609,
hsa-mir-6090, hsa-mir-6126, hsa-mir-6131, hsa-mir-615, hsa-mir-621, hsa-mir-623, hsa-mir-626, hsa-mir-639, hsa-mir-646, hsa-mir-649, hsa-mir-6501, hsa-mir-6505, hsa-mir-6511a-2, hsa-mir-6511a-4, hsa-mir-6512, hsa-mir-6513, hsa-mir-6514, hsa-mir-6529, hsa-mir-653, hsa-mir-659, hsa-mir-663a, hsa-mir-665, hsa-mir-671, hsa-mir-6716, hsa-mir-6717,
hsa-mir-6721, hsa-mir-6724-1, hsa-mir-6724-2, hsa-mir-6724-3, hsa-mir-6724-4, hsa-mir-6730, hsa-mir-6731, hsa-mir-6743, hsa-mir-6747, hsa-mir-6751, hsa-mir-6753, hsa-mir-6754, hsa-mir-6755, hsa-mir-6756, hsa-mir-6760, hsa-mir-6763, hsa-mir-6769b, hsa-mir-6770-2, hsa-mir-6773, hsa-mir-6777, hsa-mir-6780b, hsa-mir-6782, hsa-mir-6785, hsa-mir-6787, hsa-mir-6791,
hsa-mir-6796, hsa-mir-6799, hsa-mir-6801, hsa-mir-6813, hsa-mir-6819, hsa-mir-6823, hsa-mir-6825, hsa-mir-6828, hsa-mir-6829, hsa-mir-6833, hsa-mir-6834, hsa-mir-6837, hsa-mir-6841, hsa-mir-6842, hsa-mir-6843, hsa-mir-6845, hsa-mir-6850, hsa-mir-6859-1, hsa-mir-6859-2, hsa-mir-6859-4, hsa-mir-6876, hsa-mir-6880, hsa-mir-6886, hsa-mir-6887, hsa-mir-7-1,
hsa-mir-7-2, hsa-mir-7107, hsa-mir-7112, hsa-mir-7113, hsa-mir-7151, hsa-mir-7152, hsa-mir-7153, hsa-mir-7155, hsa-mir-7159, hsa-mir-718, hsa-mir-7706, hsa-mir-7844, hsa-mir-7845, hsa-mir-7846, hsa-mir-7850, hsa-mir-7853, hsa-mir-7856, hsa-mir-7975, hsa-mir-7976, hsa-mir-7978, hsa-mir-802, hsa-mir-8055, hsa-mir-8062, hsa-mir-8067, hsa-mir-8070,
hsa-mir-8073, hsa-mir-8078, hsa-mir-8079, hsa-mir-8083, hsa-mir-8087, hsa-mir-8089, hsa-mir-8485, hsa-mir-874, hsa-mir-9-1, hsa-mir-9-2, hsa-mir-9-3, hsa-mir-921, hsa-mir-944, hsa-mir-9500, hsa-mir-9851, hsa-mir-9903, hsa-mir-9986, hsa-mir-99a, hsa-mir-99b

Level 2: binding at a promoter supported by high-throughput data (541):
hsa-let-7a-1, hsa-let-7d, hsa-let-7f-1, hsa-let-7f-2, hsa-let-7i, hsa-mir-101-1, hsa-mir-101-2, hsa-mir-103a-1, hsa-mir-103a-2, hsa-mir-106a, hsa-mir-106b, hsa-mir-1178, hsa-mir-1180, hsa-mir-1183, hsa-mir-1200, hsa-mir-1204, hsa-mir-1226, hsa-mir-1227, hsa-mir-1236, hsa-mir-1237, hsa-mir-1243, hsa-mir-1244-1, hsa-mir-1248, hsa-mir-1254-1, hsa-mir-1255b-2,
hsa-mir-1262, hsa-mir-1268b, hsa-mir-1273d, hsa-mir-1273f, hsa-mir-1273g, hsa-mir-1278, hsa-mir-1281, hsa-mir-1284, hsa-mir-1285-1, hsa-mir-1287, hsa-mir-1289-1, hsa-mir-129-1, hsa-mir-1290, hsa-mir-1292, hsa-mir-1296, hsa-mir-1302-11, hsa-mir-1302-5, hsa-mir-1303, hsa-mir-1305, hsa-mir-1307, hsa-mir-130b, hsa-mir-1322, hsa-mir-1343, hsa-mir-135b, hsa-mir-138-1,
hsa-mir-140, hsa-mir-146a, hsa-mir-147b, hsa-mir-148a, hsa-mir-148b, hsa-mir-151a, hsa-mir-1539, hsa-mir-15a, hsa-mir-16-1, hsa-mir-17, hsa-mir-181a-1, hsa-mir-181a-2, hsa-mir-181b-1, hsa-mir-181b-2, hsa-mir-182, hsa-mir-1825, hsa-mir-183, hsa-mir-188, hsa-mir-18a, hsa-mir-18b, hsa-mir-1908, hsa-mir-1909, hsa-mir-191, hsa-mir-1914, hsa-mir-1976,
hsa-mir-19a, hsa-mir-19b-1, hsa-mir-19b-2, hsa-mir-20a, hsa-mir-20b, hsa-mir-21, hsa-mir-211, hsa-mir-221, hsa-mir-222, hsa-mir-2277, hsa-mir-2278, hsa-mir-2355, hsa-mir-2467, hsa-mir-25, hsa-mir-28, hsa-mir-2909, hsa-mir-301a, hsa-mir-301b, hsa-mir-3064, hsa-mir-30b, hsa-mir-30c-1, hsa-mir-30d, hsa-mir-30e, hsa-mir-3115, hsa-mir-3117,
hsa-mir-3119-2, hsa-mir-3120, hsa-mir-3121, hsa-mir-3125, hsa-mir-3130-2, hsa-mir-3132, hsa-mir-3134, hsa-mir-3135a, hsa-mir-3137, hsa-mir-3138, hsa-mir-3139, hsa-mir-3140, hsa-mir-3142, hsa-mir-3144, hsa-mir-3145, hsa-mir-3146, hsa-mir-3150a, hsa-mir-3153, hsa-mir-3155a, hsa-mir-3160-1, hsa-mir-3163, hsa-mir-3165, hsa-mir-3171, hsa-mir-3175, hsa-mir-3179-1,
hsa-mir-3179-4, hsa-mir-3184, hsa-mir-3191, hsa-mir-3192, hsa-mir-3196, hsa-mir-3198-2, hsa-mir-3199-2, hsa-mir-320a, hsa-mir-320b-2, hsa-mir-324, hsa-mir-338, hsa-mir-33a, hsa-mir-340, hsa-mir-345, hsa-mir-346, hsa-mir-34a, hsa-mir-3605, hsa-mir-361, hsa-mir-3611, hsa-mir-3613, hsa-mir-3614, hsa-mir-3619, hsa-mir-362, hsa-mir-363, hsa-mir-3651,
hsa-mir-3653, hsa-mir-3654, hsa-mir-3656, hsa-mir-3658, hsa-mir-3659, hsa-mir-3666, hsa-mir-3671, hsa-mir-3677, hsa-mir-3680-1, hsa-mir-3680-2, hsa-mir-3684, hsa-mir-3691, hsa-mir-3692, hsa-mir-374a, hsa-mir-374b, hsa-mir-378a, hsa-mir-378d-2, hsa-mir-378g, hsa-mir-3909, hsa-mir-3910-2, hsa-mir-3912, hsa-mir-3917, hsa-mir-3926-1, hsa-mir-3935, hsa-mir-3939,
hsa-mir-3940, hsa-mir-3941, hsa-mir-3942, hsa-mir-3943, hsa-mir-421, hsa-mir-424, hsa-mir-425, hsa-mir-4257, hsa-mir-4258, hsa-mir-4263, hsa-mir-4281, hsa-mir-4285, hsa-mir-4292, hsa-mir-4293, hsa-mir-4296, hsa-mir-4306, hsa-mir-4315-2, hsa-mir-4421, hsa-mir-4422, hsa-mir-4424, hsa-mir-4434, hsa-mir-4440, hsa-mir-4441, hsa-mir-4444-1, hsa-mir-4448,
hsa-mir-4449, hsa-mir-4451, hsa-mir-4452, hsa-mir-4453, hsa-mir-4458, hsa-mir-4461, hsa-mir-4467, hsa-mir-4470, hsa-mir-4473, hsa-mir-4474, hsa-mir-4485, hsa-mir-4498, hsa-mir-4499, hsa-mir-449a, hsa-mir-449b, hsa-mir-449c, hsa-mir-4500, hsa-mir-4504, hsa-mir-4506, hsa-mir-450a-1, hsa-mir-450a-2, hsa-mir-450b, hsa-mir-4511, hsa-mir-4512, hsa-mir-4515,
hsa-mir-4517, hsa-mir-4519, hsa-mir-4523, hsa-mir-454, hsa-mir-4633, hsa-mir-4635, hsa-mir-4636, hsa-mir-4641, hsa-mir-4642, hsa-mir-4644, hsa-mir-4646, hsa-mir-4647, hsa-mir-4648, hsa-mir-4651, hsa-mir-4657, hsa-mir-4659a, hsa-mir-4663, hsa-mir-4668, hsa-mir-4677, hsa-mir-4680, hsa-mir-4685, hsa-mir-4687, hsa-mir-4695, hsa-mir-4709, hsa-mir-4714,
hsa-mir-4720, hsa-mir-4721, hsa-mir-4722, hsa-mir-4723, hsa-mir-4724, hsa-mir-4727, hsa-mir-4730, hsa-mir-4738, hsa-mir-4741, hsa-mir-4742, hsa-mir-4743, hsa-mir-4744, hsa-mir-4745, hsa-mir-4748, hsa-mir-4749, hsa-mir-4750, hsa-mir-4751, hsa-mir-4755, hsa-mir-4764, hsa-mir-4765, hsa-mir-4771-2, hsa-mir-4773-1, hsa-mir-4774, hsa-mir-4775, hsa-mir-4777,
hsa-mir-4779, hsa-mir-4781, hsa-mir-4786, hsa-mir-4795, hsa-mir-4797, hsa-mir-4799, hsa-mir-4800, hsa-mir-4804, hsa-mir-484, hsa-mir-491, hsa-mir-499a, hsa-mir-5000, hsa-mir-5001, hsa-mir-5006, hsa-mir-5009, hsa-mir-500a, hsa-mir-500b, hsa-mir-501, hsa-mir-5010, hsa-mir-502, hsa-mir-503, hsa-mir-5047, hsa-mir-505, hsa-mir-5089, hsa-mir-5090,
hsa-mir-5091, hsa-mir-5094, hsa-mir-5095, hsa-mir-5096, hsa-mir-532, hsa-mir-542, hsa-mir-544b, hsa-mir-545, hsa-mir-548a-3, hsa-mir-548ac, hsa-mir-548al, hsa-mir-548an, hsa-mir-548ar, hsa-mir-548at, hsa-mir-548aw, hsa-mir-548b, hsa-mir-548bb, hsa-mir-548c, hsa-mir-548d-1, hsa-mir-548f-3, hsa-mir-548h-1, hsa-mir-548h-3, hsa-mir-548j, hsa-mir-548o-2, hsa-mir-548s,
hsa-mir-550a-1, hsa-mir-550a-2, hsa-mir-550a-3, hsa-mir-551b, hsa-mir-553, hsa-mir-554, hsa-mir-555, hsa-mir-558, hsa-mir-5581, hsa-mir-5582, hsa-mir-5584, hsa-mir-5585, hsa-mir-561, hsa-mir-562, hsa-mir-567, hsa-mir-5687, hsa-mir-5688, hsa-mir-5695, hsa-mir-5697, hsa-mir-5702, hsa-mir-5706, hsa-mir-571, hsa-mir-576, hsa-mir-577, hsa-mir-5787,
hsa-mir-579, hsa-mir-580, hsa-mir-582, hsa-mir-584, hsa-mir-586, hsa-mir-590, hsa-mir-591, hsa-mir-593, hsa-mir-598, hsa-mir-600, hsa-mir-604, hsa-mir-607, hsa-mir-6070, hsa-mir-6073, hsa-mir-6075, hsa-mir-6079, hsa-mir-611, hsa-mir-612, hsa-mir-6124, hsa-mir-6125, hsa-mir-613, hsa-mir-6132, hsa-mir-6133, hsa-mir-614, hsa-mir-616,
hsa-mir-619, hsa-mir-620, hsa-mir-624, hsa-mir-625, hsa-mir-628, hsa-mir-629, hsa-mir-630, hsa-mir-632, hsa-mir-635, hsa-mir-636, hsa-mir-638, hsa-mir-640, hsa-mir-641, hsa-mir-642a, hsa-mir-643, hsa-mir-644a, hsa-mir-647, hsa-mir-648, hsa-mir-6500, hsa-mir-6506, hsa-mir-6508, hsa-mir-6511a-1, hsa-mir-6511a-3, hsa-mir-6511b-1, hsa-mir-6511b-2,
hsa-mir-6515, hsa-mir-6516, hsa-mir-657, hsa-mir-658, hsa-mir-660, hsa-mir-661, hsa-mir-663b, hsa-mir-664a, hsa-mir-664b, hsa-mir-6719, hsa-mir-6726, hsa-mir-6728, hsa-mir-6729, hsa-mir-6733, hsa-mir-6734, hsa-mir-6735, hsa-mir-6736, hsa-mir-6737, hsa-mir-6738, hsa-mir-6739, hsa-mir-6741, hsa-mir-6742, hsa-mir-6752, hsa-mir-6758, hsa-mir-6759,
hsa-mir-6761, hsa-mir-6762, hsa-mir-6766, hsa-mir-6769a, hsa-mir-6770-1, hsa-mir-6770-3, hsa-mir-6772, hsa-mir-6775, hsa-mir-6776, hsa-mir-6778, hsa-mir-6779, hsa-mir-6780a, hsa-mir-6781, hsa-mir-6783, hsa-mir-6784, hsa-mir-6786, hsa-mir-6789, hsa-mir-6793, hsa-mir-6797, hsa-mir-6802, hsa-mir-6803, hsa-mir-6804, hsa-mir-6806, hsa-mir-6807, hsa-mir-6810,
hsa-mir-6811, hsa-mir-6812, hsa-mir-6814, hsa-mir-6816, hsa-mir-6818, hsa-mir-6821, hsa-mir-6822, hsa-mir-6824, hsa-mir-6827, hsa-mir-6831, hsa-mir-6835, hsa-mir-6836, hsa-mir-6838, hsa-mir-6840, hsa-mir-6844, hsa-mir-6846, hsa-mir-6847, hsa-mir-6848, hsa-mir-6849, hsa-mir-6851, hsa-mir-6852, hsa-mir-6853, hsa-mir-6855, hsa-mir-6856, hsa-mir-6857,
hsa-mir-6858, hsa-mir-6859-3, hsa-mir-6862-1, hsa-mir-6862-2, hsa-mir-6864, hsa-mir-6865, hsa-mir-6866, hsa-mir-6867, hsa-mir-6868, hsa-mir-6869, hsa-mir-6871, hsa-mir-6872, hsa-mir-6874, hsa-mir-6875, hsa-mir-6878, hsa-mir-6879, hsa-mir-6881, hsa-mir-6882, hsa-mir-6883, hsa-mir-6888, hsa-mir-6889, hsa-mir-6890, hsa-mir-6892, hsa-mir-6893, hsa-mir-7106,
hsa-mir-7109, hsa-mir-711, hsa-mir-7110, hsa-mir-7157, hsa-mir-7161, hsa-mir-760, hsa-mir-761, hsa-mir-762, hsa-mir-7641-2, hsa-mir-769, hsa-mir-7704, hsa-mir-7705, hsa-mir-7851, hsa-mir-7973-2, hsa-mir-7974, hsa-mir-8063, hsa-mir-8064, hsa-mir-8072, hsa-mir-8075, hsa-mir-8081, hsa-mir-8082, hsa-mir-8086, hsa-mir-877, hsa-mir-922, hsa-mir-92a-1,
hsa-mir-92a-2, hsa-mir-92b, hsa-mir-93, hsa-mir-933, hsa-mir-938, hsa-mir-939, hsa-mir-940, hsa-mir-941-1, hsa-mir-941-2, hsa-mir-941-3, hsa-mir-941-4, hsa-mir-941-5, hsa-mir-942, hsa-mir-943, hsa-mir-96, hsa-mir-98
